Organism: Homo sapiens
Source: ChEA3 tissue library, retina
Content: genes co-expressed with the factor in samples of this tissue

Co-expressed genes (300):
SIRT6 SLC10A3 RPUSD1 NCLN ICAM3 MPG ADAT3 ABHD17A DECR2 DDX54 MRM1 SYDE1 CENPB AP2S1 TOR4A DAPK3 ABHD16B DDA1 RPS6KA4 FDX2 MRPL12 ARPC4 MBD3 MRPL4 NACC1
GIPC1 ARMC5 IRAK1 POLR2L TMEM250 MYDGF CCDC102A ZNF579 PLEKHF1 AP5B1 TRIP6 AGPAT2 MAP3K11 FPGS CTB-50L17.10 MBOAT7 RITA1 POLR2E IKBKG MRPS12 NELFB SNAPC2 CISD3 SLC52A2 TIMM13
ADISSP RBM42 PPP4C RGS19 GRWD1 MAP2K3 GNB2 JOSD2 THOC6 LMF2 CAPN15 PPP1R14B HGS BRI3 RAB34 ELMO3 ARPC1B CD151 CTU1 HSPB1 SLC2A4RG CHPF2 SZRD1 SH3GL1 TSPO
TRABD ADRM1 TSPAN4 TUBB6 ARFGAP1 TOMM34 PDF YIF1B ARHGDIA WDR18 SLC35B2 CSNK1G2 PRELID1 FBXW5 PSMB10 FADD UNC45A ZNF628 BRMS1 RAB43 TPRA1 ACTL10 GGN SPATA2L APRT
IFRD2 PLIN3 TSR3 CTU2 TWF2 RABL6 BCAR1 PLOD3 EIF6 TALDO1 SEC13 TRADD KIAA2013 ZNF205 KCNJ5-AS1 LRRC8E TEN1 BCKDK RAVER1 NUBP2 GALE CANT1 SURF4 ISG15 MGAT4B
S100A3 AXIN1 NTMT1 YDJC SRM PTBP1 HPS6 CCDC61 NIBAN2 FAM174C UQCC4 TRAF7 NAGS EHD1 BORCS8-MEF2B TSSK6 TNFRSF1A PPAN COMMD5 ARPC1A TAX1BP3 FCRLB CPTP RPLP1 WDR46
RPS2 EMD B9D2 SEPTIN9 EMP3 TNIP2 GFUS NDUFAF8 STX10 KCTD5 PLEKHH3 PELO S100A16 PPP1CA RIC8A DHX37 RCC1L NOC4L CCDC137 TOMM40 BCAT2 BCL2L12 HSPBP1 MSN RHOC
CIB1 CAPN1 SPATC1L CEBPB C19orf47 DGKQ UBL4A HGH1 LZTS2 TAGLN2 ARHGEF1 CDC37 METTL26 PSMB8 CCM2 RABEP2 RAB32 TBL3 REXO2 COA4 PES1 TMEM121 NAT1 GFER CHMP1A
MCIDAS PLS3 AKT1 C11orf68 UROD MRPS24 GPX1 ITPA PNPLA2 TNFRSF12A DRAP1 ECHS1 RUVBL2 KIF1C EVA1B SLC35A2 TLCD1 ZBTB45P1 SIPA1 RFXANK SIRT7 FAH ILK WFIKKN1 QSOX1
SCO2 SLC25A39 C17orf67 NTHL1 ZNF837 ZYX TUBGCP2 UFSP1 MAP1S ZNF282 PIGQ APEX2 GADD45GIP1 EIF5A QPCTL SELENOO LGALS1 OGFR SERTAD1 PPM1F CYFIP1 ZDHHC7 EMC8 BOLA2 MTX1
B3GNT9 KRT8 PACSIN3 CHST14 NOL12 CBR1 MRPS34 ANXA2 RAB1B TELO2 ELOVL1 PHB1 VAMP5 DDX28 MRPL17 MRPL28 IKBKE TBC1D9B CSK METRN RAB5IF POLDIP2 PRPF31 GSTO1 DBNL
RAB40C GJD3 SLC39A1 AKT1S1 CLCF1 DGKZ DNAAF5 MAP2K2 RP11-680G24.4 LMNA RGS3 XYLT2 UNC93B1 HOMER3 PSMA7 PHLDA3 FURIN TICAM1 RRP12 SLC39A13 POLRMT ELL GALK1 DYNC2I2 CCDC85B

Transcription factor: ZNF668 (zinc finger protein 668)
